posterior mesonephric tubule development
Gallus gallus, Gene Ontology annotations

The progression of the posterior mesonephric tubule over time, from its initial formation to the mature structure. The posterior mesonephric tubule is an epithelial tube that is part of the mesonephros.

Identifier: GO:0072166
Parent terms: is a mesonephric tubule development
Child terms with annotated genes: specification of posterior mesonephric tubule identity (1)
Aspect: biological process
Evidence codes: IEA electronic annotation

Genes annotated directly (1):
- OSR1 (odd-skipped related transciption factor 1): involved in, IEA
